Set: Synophrys
Species: Homo sapiens
Database: Enrichr library DisGeNET
Set type: genes associated with a disease
Resource: https://www.disgenet.org

Genes (63):
FHL1, ZBTB20, MBD5, FREM1, PHF8, SOX10, SMC1A, KIFBP, NANS, UBE2A, AIP, NIPBL, CHSY1, PAX3, ZIC2, TRAPPC9, GPR101, NSUN2, MITF, GNS, HDAC8, TAF6, CDH11, TALDO1, PACS1,
TTI2, HGSNAT, DEAF1, EBF3, KMT2A, KLHL7, WAC, SGSH, UQCC2, TMCO1, EDNRB, CSNK2A1, ARX, RAD21, CUL4B, NECTIN1, FGFR1, GNE, CDON, EDN3, ATP6V1B2, NOTCH2, CERT1, TRIO, SETD5,
VPS33A, IQSEC2, FLII, KCNH1, ABCC9, EHMT1, SMC3, RAI1, NAGLU, IL1RAPL1, ASXL1, NFIX, SETBP1
